Organism: Homo sapiens
Source: Enrichr library BioPlex 2017
Set type: proteins that physically interact with the named protein or belong to its complex
Resource: http://bioplex.hms.harvard.edu/

Genes (26):
ANKRD11, FOXK1, TBL1X, FOXK2, CREB1, PPFIA3, TBL1Y, PPFIA1, CYTH3, DCTN3, GID8, NCOR1, HDAC3, ACTR10, ARMC8, DAPK3, MAPK3, DCTN4, RALBP1, NCOR2, TRIM68, GID4, ACTR1B, TBL1XR1, DCTN6,
MKLN1

Gene list: GPS2
